Organism: Homo sapiens
Source: Harmonizome dataset DrugBank Drug Targets
Set type: drug
Association: protein-drug associations by manual literature curation
Measurement: association by literature curation

Genes (1):
- CHRNA2 (cholinergic receptor nicotinic alpha 2 subunit)

Gene set: Cisatracurium Besylate
The (1R,1'R,2R,2'R)-diastereoisomer of atracurium besylate. Commercial preparations of atracurium are mixtures of 10 stereoisomers, of which cisatracurium generally constitutes about 15%. Cisatracurium besylate is about 3 times more potent than the mixture of atracurium isomers as a neuromuscular blocking agent, and is used as a muscle relaxant for endotracheal intubation, to aid controlled ventilation, and in general anaesthesia. (Chemical Entities of Biological Interest Ontology, CHEBI_3721)
Link: http://www.drugbank.ca/drugs/DB00565
